# Malonic Aciduria

Organism: Homo sapiens
Source: SMPDB, Enrichment Map gene sets

Genes (18):
HIBCH, ACSS1, PCCA, ACSS3, DLD, ACACA, ACADM, LDHAL6B, ABAT, ACAT1, BCKDHA, MLYCD, ALDH6A1, ECHS1, PCCB, DBT, BCKDHB, MCEE

Identifier: SMP0000198
